GO term: trans-2-enoyl-CoA reductase (NADPH) activity
Species: Sus scrofa
Database: Gene Ontology annotations
Description: Catalysis of the reaction: acyl-CoA + NADP+ = trans-2,3-dehydroacyl-CoA + NADPH + H+.
Identifier: GO:0019166
Parent terms: is a oxidoreductase activity, acting on the CH-CH group of donors, NAD or NADP as acceptor
Aspect: molecular function
Evidence codes: IBA biological aspect of ancestor; IEA electronic annotation

Genes annotated directly (2):
- PECR (peroxisomal trans-2-enoyl-CoA reductase): enables, IEA; IBA
- DECR2 (2,4-dienoyl-CoA reductase 2): enables, IEA
